POU2F3
Homo sapiens, miEAA, miRTarBase mature

microRNAs (47):
hsa-miR-5685, hsa-miR-3652, hsa-miR-4768-3p, hsa-miR-5001-5p, hsa-miR-378g, hsa-miR-762, hsa-miR-4741, hsa-miR-6832-3p, hsa-miR-6849-3p, hsa-miR-3620-5p, hsa-miR-508-5p, hsa-miR-4690-3p, hsa-miR-4293, hsa-miR-1972, hsa-miR-4656, hsa-miR-3135b, hsa-miR-5694, hsa-miR-939-3p, hsa-miR-661, hsa-miR-4433a-3p, hsa-miR-342-3p, hsa-miR-6771-3p, hsa-miR-3679-3p, hsa-miR-4284, hsa-miR-5681b,
hsa-miR-26b-5p, hsa-miR-7977, hsa-miR-6829-5p, hsa-miR-4498, hsa-miR-4793-3p, hsa-miR-4492, hsa-miR-1228-3p, hsa-miR-3675-3p, hsa-miR-7703, hsa-miR-4675, hsa-miR-4252, hsa-miR-766-3p, hsa-miR-6081, hsa-miR-24-3p, hsa-miR-6720-5p, hsa-miR-335-5p, hsa-miR-4684-5p, hsa-miR-548c-3p, hsa-miR-1587, hsa-miR-4755-3p, hsa-miR-4430, hsa-miR-6512-3p
